MP:0003304 large intestinal inflammation
Mus musculus, Enrichr library MGI Mammalian Phenotype 2017

Set type: genes associated with a phenotype

Genes (14):
- Abcb1b (ATP-binding cassette, sub-family B member 1B)
- Fermt1 (fermitin family member 1)
- Ffar2 (free fatty acid receptor 2)
- Gnai2 (G protein subunit alpha i2)
- Icam1 (intercellular adhesion molecule 1)
- Il10rb (interleukin 10 receptor, beta)
- Il2 (interleukin 2)
- Il2ra (interleukin 2 receptor, alpha chain)
- Jak3 (Janus kinase 3)
- Muc2 (mucin 2)
- Nfkb1 (nuclear factor of kappa light polypeptide gene enhancer in B cells 1, p105)
- Raph1 (Ras association (RalGDS/AF-6) and pleckstrin homology domains 1)
- Tgfb1 (transforming growth factor, beta 1)
- Trp53inp1 (transformation related protein 53 inducible nuclear protein 1)
